Organism: Homo sapiens
Source: Rat Genome Database disease ontology annotations
Evidence codes: EXP inferred from experiment

Genes annotated directly (1):
- ITGB3 (integrin subunit beta 3): EXP from CTD PMID:17264806

Disease: Hip Fractures
Fractures of the FEMUR HEAD; the FEMUR NECK; (FEMORAL NECK FRACTURES); the trochanters; or the inter- or subtrochanteric region. Excludes fractures of the acetabulum and fractures of the femoral shaft below the subtrochanteric region (FEMORAL FRACTURES).
Identifier: DOID:9007265
Synonyms: Intertrochanteric Fractures; Subtrochanteric Fractures; Trochanteric Fractures
Parent terms: is a Femoral Fractures; is a Hip Injuries
